Organism: Homo sapiens
Source: Enrichr library Rummagene signatures
Set type: gene sets mined from supplementary tables of open-access papers
Resource: https://rummagene.com/

Labelled down (20):
DLC1 SEC13 SEH1L NEDD1 WDR7 THOC6 NUP107 PLEKHF2 TNPO3 PARD6B IPO5 MPP1 RAE1 NPLOC4 RAN CASK WDR43 WDR62 DYNLT1 WDR5

Set: PMC3564263-msb201265-s8.xls-Down-regulated genes-Localization
Study: PMC3564263
